Organism: Homo sapiens
Source: Enrichr library SubCell BarCode
Set type: proteins located in a subcellular compartment
Resource: http://www.subcellbarcode.org/

Genes (14):
ARG1 AUNIP EXO1 FAM185A HSD17B10 KIF23 KLF6 MRRF OSGEPL1 PRG4 QRSL1 RACGAP1 SEBOX ZKSCAN1

Set: U251 Unclassified M1 30609389
